# GO0034765 regulation of ion transmembrane transport

Organism: Homo sapiens
Source: miEAA, miRWalk GO mature

microRNAs (11):
- hsa-let-7a-5p
- hsa-let-7b-5p
- hsa-miR-124-3p
- hsa-miR-1296-5p
- hsa-miR-23b-3p
- hsa-miR-24-3p
- hsa-miR-26a-5p
- hsa-miR-30c-5p
- hsa-miR-423-5p
- hsa-miR-590-3p
- hsa-miR-615-3p
